SUPT11
Homo sapiens, Harmonizome dataset CCLE Cell Line Gene Expression Profiles

cell line derived from haematopoietic_and_lymphoid_tissue (Cancer Cell Line Encyclopedia)

Set type: cell line
Association: gene-cell line associations by differential expression of gene across cell lines
Measurement: gene expression by microarray

High expression (735):
ECRG4, CD5, CD6, TRAV25, PTGDS, NSMCE1, ODAD1, LOC100507054, CATSPERE, SIGLEC9, LCNL1, OTUD7A, ARHGAP30, LOC100506047, GZMM, SHISA5, PIK3CD, NPHP4, PGBDF, PRRC2B, STK10, RGS14, PIGV, RPUSD2, PDE6G,
FGD3, TTC16, ZNF276, ABCG1, HP1BP3, LOC100131655, POMT1, SRRM1, ZKSCAN4, PITHD1, KLF13, KIF7, KDM4D, RTF1, SUN2, CROCC, GFOD3P, ARHGAP45, CASP8AP2, TBCD, TCF20, ATRIP, ABCA7, A1BG-AS1, FAM117B,
EEIG1, ZNF132, MIEF1, SARAF, SEMA4D, COTL1, OR3A2, RASGRP1, PRKCH, PRRT1, NDUFA6, IL10RA, CD52, DRC2, TRAF3IP3, GMEB2, NCKIPSD, FBXO42, RAD51, GMFG, PFKFB4, SIN3A, CHMP7, SH2B1, ZNF599,
ASXL2, LDLRAP1, CYTH1, ZNF585B, WDR97, HDAC4, DMC1, AKNA, QRICH1, TFCP2, CAPZB, PDE7A, AKTIP, LINC00852, STMN3, PHF13, FYB1, MDS2, GPR146, SPDYA, FGFBP2, WDCP, PANK4, NCK2, RNF166,
KCNAB2, WDR82, BEND4, FOXP1, ZNF154, RPTOR, RASA3, CEP85, MEIOC, TC2N, FAM78A, RASSF3, HCFC1, E2F2, ZNF671, INPP4A, ZNF292, ZSCAN25, TBC1D10C, MGC16275, GPR171, DNAI2, PLXDC1, KLF2, CORO1A,
LINC01590, RBL2, MAP3K7, ADORA2A, RTN4R, SEPTIN9, STRN, KRT2, NCAPD3, SH3BP1, LEPROTL1, ARLN, IKZF1, CCR5, CBX7, IL32, PNPLA7, PNRC1, ZNF257, DOCK3, ZNF41, CTNNA3, GABRA6, OLIG3, EVL,
FBXO43, CYRIB, IL27RA, ZC3HAV1, TTLL1, SPOP, HYCC2, HELB, KDM3A, CDCA5, DYRK2, BRME1, ZNF160, LPAR2, TNRC6B, DPPA4, IL16, KDM8, CD96, PARP16, SULT1B1, SEPTIN1, TTYH2, RIPOR2, IL4R,
ASF1B, SCAI, HECA, SRF, ACO2, ANKRD13D, SNX32, THBS4, LAT, BICDL1, TRAV8-6, PRSS30P, PTPRC, TBCK, GZMA, ULK3, ERMN, CPA5, ZNF786, TACC3, TNRC6C, ATM, LRRC14, DBP, CPSF1,
CHRAC1, PLCB2, ZAP70, KIF15, ATF7IP2, CTDSPL2, S1PR3, PKN1, SLC9A6, AAK1, PDS5A, C9orf78, SAMHD1, ZNF654, TRAIP, OSBPL8, DAXX, TMEM225, SMG7-AS1, DNAJC17, TAFA1, ZNF75D, THAP4, CROCCP2, CYP20A1,
CCDC88C, N4BP2, RHOH, CD3G, NFATC2IP, ZNF264, TRAPPC10, CCDC137, JRK, KLRF1, ZNF575, KCTD7, TREX1, ZNF304, ZNF497, ZNF568, MSRA, FKBP5, TUBB4A, LEFTY1, PFKL, PNRC2, RECQL4, TIMELESS, SLC26A6,
EFL1, USP4, TRAV22, CD7, DGKE, HDAC1, ATXN7L2, ARIH2OS, KRTAP4-3, PHF20L1, UPRT, CDC42SE2, KLHL12, SPG7, SOS1, C9orf40, USP20, NAAA, PDPR, SUGP1, ZNF101, CYB561D1, DENND6A, ZNF416, POLDIP3,
PPIEL, TMEM31, XPA, LRRC3, CARNS1, PCP4L1, MIB2, EME1, ERCC8, SDK2, MYO9B, R3HDM1, MGAT4A, IZUMO4, ZNF382, MAGEE2, VSIG1, CCM2, CIC, ASMT, THOC6, LINC01550, HPF1, TCEA3, VPS26C,
ZC3H18, TRAV20, C22orf46P, ATG9B, LRRC47, ARHGEF18, MSH2, STK4, CCR7, DGLUCY, DNAJC8, CDC25B, NDUFA1, ZNF626, CDC42, SLA2, EMB, UBTD2, ZNF667, MTX3, NISCH, ZNF211, GPR155, PRPH2, PNMA3,
HCLS1, ABHD18, CAMK4, NPAS2, ARHGEF1, FOXN3, ALG6, ZIM2, VPS28, ANKZF1, VHL, LOC100288637, PEX14, ATG10, WDR33, SAMTOR, WDR7, HSPA1L, DNAJC16, PPP1CA, GPRASP1, LCK, CATSPERB, MAN1C1, MTOR,
FCHSD1, PPFIA4, CD247, MAST3, TRIP12, WDR6, TMEM198B, OR3A1, GPI, NOL12, ZFP90, LAMB2P1, MKS1, SASH3, ANXA2R, PPIL3, KIF22, MBD5, CD3E, ATXN2L, MED23, ZNF14, C17orf67, CRY2, PTPRCAP,
CCR4, KIFC2, SLC25A41, ETFDH, DIP2A, NLRC3, KIF2A, RMI2, BCL11B, PDIK1L, MCUB, MCM3AP, KLHL26, MTFR1L, SPTAN1, ICOS, EXOSC10, PPP2R5A, PPP6C, TKTL1, TCF7, HTT, SEPTIN6, ZNF592, THEMIS,
PPP2R5C, RBM15, STK38, ICA1L, ZBTB34, ZFYVE19, CCDC22, LIG1, DMAC1, CCDC28B, ZNF665, CABIN1, JAML, EZH1, GLG1, NOG, PPM1M, C1orf162, SIGIRR, RORA, NLRP1, ZNF500, LIPJ, RPIA, FBXL17,
NPAT, SRSF10, TAS2R8, LCP2, SNN, KANSL1, IGHV1-2, XPNPEP2, DEF6, CEP72, RNGTT, TSPOAP1, SCAF4, TADA3, AOAH, PRPSAP1, PIP4K2A, EXO5, PDE3B, SMIM8, ZNF792, TRBC2, SLC25A20, ZC3H12B, SLBP,
ZSCAN10, VAV1, NPAS4, C1orf174, ADCY7, CD2, SUMO3, MED26, NEK9, SIKE1, ZNF76, ZFP57, ATXN7, ZNF7, GSPT2, SENP7, SETD1A, EDC4, PPIH, UPK1A, EPB41, CD3D, TATDN2, PWP2, SYNJ1,
MKNK2, ZNF182, CTLA4, SBK1, SPEN, USP37, ATP6V0E2, TRO, EGLN1, XPO6, SYNCRIP, LOC388692, CXCR4, IL2, RECQL5, SERPINC1, FAAP20, ZNF256, AGGF1, RMND5A, GRAP2, SAP130, PLEKHF1, ZNF430, SLC22A17,
LRRIQ3, NDUFA13, CCDC163, CCNI, MED30, DIABLO, AMIGO3, ZNF134, CYTH4, ZFP28, TMEM63A, C16orf86, LYRM7, ZNF510, POLG, ZKSCAN7, CD28, RHOXF1, PM20D2, TBCC, ZNF586, POMC, KANSL3, NEUROG2, DOK2,
ZNF879, ZNF564, CACNA1I, BUB1B, DCAF7, PDK2, FLT3LG, LOC100505555, ARIH2, RBX1, KCTD2, KPNA5, SLC71A2, PRRT2, PLCL2, ATXN10, FAM53A, STAU2, FOXP1-IT1, DNMT3A, PHF24, ZNF317, HELZ, RIN3, ZBTB3,
SAMM50, C1orf52, AP5M1, SLC9B1, BAP1, NXF1, BARD1, COX6C, SPOCK2, B3GALT2, KCNC4, ZNF875, MCM3, LRIF1, MTUS2, DTX3, MMAA, ZNF75A, ZNF136, PPP4R3B, CCDC150, NOSIP, C19orf81, SP1, ATG4B,
S1PR4, TRAV21, MAPKBP1, SIRAL2, NDUFA2, ATAD2, WDR59, XYLB, CORO2A, SREK1IP1, PRKACB, ZNF419, TAF12, CLK3, ZNF404, MAP4K1, VPS8, ZNF527, E4F1, DOCK2, MDH1, ZNF718, RSRP1, WAPL, THEMIS2,
MIR9-1HG, NEMP1, RAB33B, ZNF614, ARL4C, LOC100128361, TNFSF14, SLC7A3, UBAC2, ZNF318, POLD1, GDF9, CEBPE, AJAP1, ZNF2, FAM47A, ZNF839, CNOT1, ADGRL1, AP4E1, FANCI, SNX20, TAS2R13, GSDMD, ICAM2,
CMTR1, SRP14, HSD17B6, MEN1, AUNIP, TOGARAM2, PDXP, NECAP2, PEG3, ISY1, RXRB, MYO1F, PDK3, REC8, EP400, PSMD9, BTLA, USP19, THAP8, LOC100505635, RBM38, ANKRD54, ZNF611, CATSPER3, ZNF367,
RFC1, SRCAP, GPD1L, DCP2, DGKA, HJURP, TEX55, ZNF529, OTULIN, NUP50, INTS11, ZNF805, RCAN3, TICRR, U2AF1L4, ZSCAN22, MROH8, GPRIN3, ZNF831, TIPE2, SS18L2, DNAJC27, TRIM37, TRNAU1AP, UQCRB,
OXSR1, ATP5MC3, RNF125, FBXW2, POLR2F, TMC6, ING5, NMNAT1, OIP5, ANAPC4, IL17RA, MSH3, PPM1N, CNN2, CDK2AP2, ING2, TONSL, ZNF653, DPEP2, ZNF549, TDP1, MRPS6, SFMBT2, ZNF853, HMGB2,
ARHGAP9, KDM2B, CXXC1, FAM162A, STRIP1, FCGBP, PKIA, DOCK11, PSD4, ID3, ZBTB1, SAMD1, ZNF548, MARCHF9, ZIM3, UBP1, RNF149, CBLN2, ZNF862, SKAP1, DUSP19, SRSF4, ACYP2, CEPT1, GIMAP4,
BAHD1, SPEN-AS1, ZNF391, IL21R, ZKSCAN3, ZFYVE28, PARK7, SCML4, RESF1, FTCDNL1

Low expression (243):
SEC24C, IDH1, TST, MICAL3, ARID1A, USP54, CABS1, ANTKMT, LINC00161, KLF10, GATAD1, GSE1, TSG101, BCL2L2, CTTNBP2NL, CD151, SERPINA7, SIX6, ARHGAP21, GOLIM4, CRYGB, CCL7, WDR11, ZMIZ1, PCGF2,
NR2F6, PRB4, TCERG1L, BBIP1, F13B, PLEKHA5, ASL, WDFY3-AS2, ERLIN1, CLTA, COPS7A, TTC38, ITPA, ATP2A2, SEMG2, CST3, AKIP1, CDKN1A, ZC3H12C, LINC00477, KRT82, RIPOR1, TOP1MT, PHLPP1, QSER1,
C17orf58, ITGA8, CLIP2, LOC643733, TAF10, KCTD3, TBK1, MFHAS1, ALDH1B1, SPATA17, ETV6, CCDC50, VEZT, XBP1, MRPL17, WASHC4, MYDGF, AIFM2, TRIO, TRIM58, ADGRE1, PARD3, TNFRSF21, PIH1D2, PRB3,
CLDN12, MT2A, PLPP5, STARD3NL, HIVEP1, COA7, TRIQK, TMEM69, NF1, VPS54, DLG5, TMEM14C, WNT2B, UBXN6, GLOD5, TSPAN14, GYG1, HES1, MAFG, TENM2, BTN2A1, ARFIP1, UEVLD, SH3RF1, SLC25A13,
LOC100506558, FADS3, CPNE2, HERC2, ARL1, SPATA20, NOL7, GPN3, TCTN3, DERA, MPST, PRAG1, TNRC6A, H1-8, NDFIP2, IFT81, ASAP2, DNAJB11, RHOC, TRIM78P, PEMT, TLCD1, HSP90B1, KIF13A, PMAIP1,
ZNF215, USP16, CHMP5, OR5J2, IL38, TEX38, LIPF, OCRL, ACTRT3, CASQ2, SELENOS, GNAO1, POMGNT1, AKAP19, EMG1, TRIM8, NTS, CREB3, NDRG1, SLC35F5, FLOT1, NPHS2, HOXA-AS3, LAPTM4A, OOSP2,
DOCK7, SLC5A2, PPIF, STAM, NKX3-1, GLDN, EEA1, MPEG1, FOXP4, PLXNB2, PAGE5, ANKRD1, SPRED2, ZIC1, ARL3, NOVA1, TM4SF20, UGDH, TBC1D9, CST5, SPRED1, TAT, BTN2A2, CSNK1G3, STK3,
ARL2, C16orf89, NOPCHAP1, CTNNA1, CDK6, FNDC3B, G6PC3, ANPEP, TM9SF3, MZT1, CFAP119, ATXN1, UTP20, FBXO30, SYT6, COL2A1, TXNRD1, LRP5, MEIS2, NSFL1C, PGBD4, CAPZA3, MTSS2, PRRC1, EIF4EBP1,
GABARAP, TGIF1, PGM3, SAV1, PITPNM2, DRC8, ABTB2, REEP3, CARD10, HOMER3, MAPK12, LRRC41, FANCL, OSBPL10, NQO2, OIT3, SMUG1, F7, TSPAN17, EIF3M, DEFA4, ADGRA3, CEP290, MRPL43, SPRYD3,
METRN, PPFIBP1, SPEM1, FAT1, PCDHA2, AMPD1, PYROXD1, SLC25A3, CMTM4, PALM2AKAP2, TXN, SAXO1, CD59, ST8SIA1, TAS2R3, VSIG10, NFASC, DENND2B
